Transcription factor: E(bx) (Enhancer of bithorax)
Species: Drosophila melanogaster
Database: TFLink, small- and large-scale evidence

Targets (100):
Cdc16, CG4238, SAK, Rca1, Su(var)2-10, Pez-RA, CG8379, Rrp42, Hcf, CG4174, CG1998, EMC6, toy, Bx, Cpr, CG14464, Unc-76, slmo, Eph, Su(z)12, IntS11, grn, kel, Cka, mIF2,
CG13339-RA, eff, fs(1)h, Cdk12, N, CG5886, Rad23, CG33941, IscU, Rack1, PMCA, CG2059, Set2, Taf3, CG16903, CG10026, ABCD, Top2, orb-RA, PTP-ER, CG33170-RA, CG42832, Ilk, jvl, CG14545,
Ulp1, Glys, Pfdn6, CG6470, Pez, Prosbeta1, gw, SdhB, PAN3, mRpL13, onecut, OXA1L, orb, Mo25, S6k, cdc16-RA, Rtnl1-RD, CG1677, mys, Su(var)2-10-RI, orb-RD, Sos, HisRS, Eph-RC, CG13339,
CG16888, Wdr24, CSN6, fl(2)d, mahj, E(z), CG33170, mri, Su(var)2-10-RG, Arl4, IPIP, CG10465, Syb, bip2-RA, kri, Hr96, Rtnl1, muc, jagn, Sox102F, CG3364, CG10602, CG18766, Pgk, Duba
